Organism: Homo sapiens
Source: Enrichr library Rummagene signatures
Set type: gene sets mined from supplementary tables of open-access papers
Resource: https://rummagene.com/

Labelled up (35):
- ADPRH (ADP-ribosylarginine hydrolase)
- ALDOC (aldolase, fructose-bisphosphate C)
- ANXA2 (annexin A2)
- ANXA2P2 (annexin A2 pseudogene 2)
- ANXA4 (annexin A4)
- BID (BH3 interacting domain death agonist)
- BLMH (bleomycin hydrolase)
- CAPG (capping actin protein, gelsolin like)
- CASP3 (caspase 3)
- COMT (catechol-O-methyltransferase)
- CSF1 (colony stimulating factor 1)
- EEA1 (early endosome antigen 1)
- FABP5 (fatty acid binding protein 5)
- FABP5P3 (fatty acid binding protein 5 pseudogene 3)
- FGL2 (fibrinogen like 2)
- GALM (galactose mutarotase)
- GGH (gamma-glutamyl hydrolase)
- GRN (granulin precursor)
- ICAM1 (intercellular adhesion molecule 1)
- LAMP2 (lysosome associated membrane protein 2)
- LMNB1 (lamin B1)
- LXN (latexin)
- LYN (LYN proto-oncogene, Src family tyrosine kinase)
- MAP2 (microtubule associated protein 2)
- MMP9 (matrix metallopeptidase 9)
- NCF2 (neutrophil cytosolic factor 2)
- NCF4 (neutrophil cytosolic factor 4)
- NRP1 (neuropilin 1)
- OPTN (optineurin)
- PLEK (pleckstrin)
- PPIL1 (peptidylprolyl isomerase like 1)
- RENBP (renin binding protein)
- RHOC (ras homolog family member C)
- SNX2 (sorting nexin 2)
- SRC (SRC proto-oncogene, non-receptor tyrosine kinase)

Gene set: PMC8168470-Table 5.xlsx-Casp-4 GSDMD up-GSE120280-TC1
Study: PMC8168470, GSE120280
